Organism: Candida parapsilosis CDC317
Source: Gene Ontology annotations
Aspect: molecular function
Evidence codes: IEA electronic annotation

Genes annotated directly (1):
- HDX1: enables, IEA

GO term: catechol 1,2-dioxygenase activity
Catalysis of the reaction: catechol + O2 = cis,cis-muconate.
Identifier: GO:0018576
Parent terms: is a oxidoreductase activity, acting on single donors with incorporation of molecular oxygen, incorporation of two atoms of oxygen
